Solenopsis sp. B0_153: curated Gene Ontology annotations
Source: UniProt-GOA
Evidence codes: ISS sequence or structural similarity

extracellular region (cellular component, GO:0005576)
- Gp-9 (Pheromone-binding protein Gp-9): located in, ISS

social behavior (biological process, GO:0035176)
- Gp-9: involved in, ISS
